# ZNF695 (zinc finger protein 695)

Organism: Homo sapiens
Source: ChEA3 tissue library, breast
Content: genes co-expressed with the factor in samples of this tissue

Co-expressed genes (300):
BLM, POLQ, LIN54, BRCA1, TICRR, GEN1, ZNF669, SUV39H2, DNA2, ZNF670, RBL1, WDR76, MMS22L, GMPS, SGO1, KIF14, EXO1, NEK2, STIL, HELLS, MSH6, TTF2, MTBP, ZRANB3, KNL1,
AUNIP, RP5-862P8.2, GSTCD, CCSAP, GINS1, CEP78, BRCA2, CHAF1B, ARHGAP11A, NDUFS1, FANCD2, ELP4, MPHOSPH9, CDC25C, KIF23, PANK1, PPAT, USP37, FANCI, METTL6, PRC1, TBC1D31, KIF18A, DBF4, POMK,
CENPI, ARHGAP11B, G2E3, RAD54B, TOPBP1, RRP15, GAS2L3, AHCTF1, SRSF3, SGO2, PRIM2, POLD3, CPAP, SKA1, ZNF492, ASPM, KNSTRN, ESCO2, BRI3BP, KIF11, MSH2, PUS7, ZNF732, NSUN4, CHRNA5,
E2F8, LSM11, ILF2, DTL, KIF15, TIPIN, FIGNL1, EXOSC2, BUB1B, ISG20L2, AFG2A, RP11-15H20.8, SPC24, PLK4, TTK, CPSF2, PARPBP, BIRC5, MTERF1, RFC3, ASCC1, PRR11, UTP25, UMPS, HMMR,
ZBTB24, IFT56, TOR1AIP2, PDSS1, LRRC58, FIRRM, RANBP17, E2F2, NUP50, RAD51AP1, FANCM, CEP192, RAD18, WDHD1, CCNB2, ZNF681, ZNF507, SENP1, POLA1, AGO2, PAIP2B, UCHL5, PPP4R3B, DEPDC1B, MCM4,
NLN, CHML, POLA2, ZNF280C, MKI67, SKA3, CCDC138, MRPL30, CHEK2, ZNF85, ZNF286A, CEP57L1, DDX18, ZSCAN16, NUCKS1, CBX5, MAD2L1, QTRT2, DCAF13, RAB33B, TUBGCP5, CENPA, SRFBP1, CFAP418, CTDSPL2,
PRIM1, WDR12, ZNF93, UBXN2A, ZNF624, DNAH14, COA7, LA16C-431H6.6, MTPAP, EXOC8, FANCC, HASPIN, NUSAP1, NCAPH, CDCA3, ZYG11A, TAF1A, HEATR1, NEIL3, MIS18A, CDCA2, SNX5, KIF24, URB2, CCNF,
CHCHD3, RBM12B, HSPA14, ALMS1, PRR14L, ZNF253, CHEK1, TNPO3, ZNF714, OXNAD1, PUS10, VRK1, USP6NL, WDR43, CENPL, ZNF730, MRPL3, FUBP1, ANP32E, AC243687.1, ZNF724, DCAF17, LMNB1, ELK4, KIF20B,
CXorf38, NDC80, VASH2, FBXO5, MKRN3, AURKA, KLHL11, RP11-689E3.2, ZBTB35, NUP37, LLPH, CENPH, KLF2P4, FAM111B, NUP155, MTFR1, CDKAL1, SKP2, SCML2, MASTL, CSTF1, HNRNPA1L2, HAUS2, SEH1L, ECT2,
TRA2B, ERCC6L, OTULIN, STARD7, GPSM2, TADA1, NUP133, ZFP30, SMC4, RUNDC3B, MCM9, KIF4A, ZNF639, XPNPEP3, STYX, MRRF, DHTKD1, ZNF887P, GTF2E1, RO60, DDIAS, KIF20A, CEP97, MTFR2, BORA,
RP11-52B19.10, ZNF813, CENPK, NSL1, HAT1, NANP, C5orf34, MOCS3, IDE, GALK2, TET1, RUMY1, TATDN1, POLR1B, MISO1, CENPF, RAX2, GNAI3, SKA2, MCM6, RNF169, SMC2, PAICS, NDUFAF5, SLC25A51,
RUMY4, ZNF442, CENPN, CACYBP, UTP23, MGA, ATAD2B, NLRP11, GINS4, MRPL19, ZNF451, NAA25, RP11-423H2.1, CDC40, ZNF726, SUGT1, USP46, RACGAP1, DTWD2, RIF1, MCM8, NUP107, CENPO, DARS2, ZNF566
